Organism: Homo sapiens
Source: TransmiR v3, literature

Activated microRNAs (1):
- hsa-mir-708: PMID 21402790

Transcription factor: DDIT3 (DNA damage inducible transcript 3)
